Relations of Homo sapiens INPP1 in MSigDB transcription factor motif sets, through Pathway Commons

INPP1 has its expression controlled by FOXO4.